microRNA set: negative regulation of ubiquitin-dependent protein catabolic process (GO:2000059)
Species: Homo sapiens
Database: miEAA, GO Annotations indirect mature

microRNAs (269):
hsa-let-7a-5p, hsa-let-7b-5p, hsa-let-7c-5p, hsa-miR-1-3p, hsa-miR-100-5p, hsa-miR-101-3p, hsa-miR-103a-2-5p, hsa-miR-103a-3p, hsa-miR-107, hsa-miR-10a-5p, hsa-miR-10b-5p, hsa-miR-1183, hsa-miR-1184, hsa-miR-1185-5p, hsa-miR-1193, hsa-miR-1205, hsa-miR-1206, hsa-miR-1227-3p, hsa-miR-1228-3p, hsa-miR-1237-3p, hsa-miR-124-3p, hsa-miR-1247-3p, hsa-miR-1248, hsa-miR-1253, hsa-miR-1257,
hsa-miR-125a-5p, hsa-miR-125b-5p, hsa-miR-1260a, hsa-miR-1260b, hsa-miR-1266-3p, hsa-miR-1277-5p, hsa-miR-1278, hsa-miR-1285-3p, hsa-miR-1304-5p, hsa-miR-130a-3p, hsa-miR-130b-3p, hsa-miR-136-5p, hsa-miR-138-1-3p, hsa-miR-141-3p, hsa-miR-1470, hsa-miR-148a-3p, hsa-miR-148b-3p, hsa-miR-149-5p, hsa-miR-150-3p, hsa-miR-152-3p, hsa-miR-16-5p, hsa-miR-181a-5p, hsa-miR-181b-5p, hsa-miR-182-5p, hsa-miR-1825,
hsa-miR-1827, hsa-miR-183-5p, hsa-miR-186-5p, hsa-miR-188-3p, hsa-miR-18a-3p, hsa-miR-193a-5p, hsa-miR-1976, hsa-miR-199a-5p, hsa-miR-199b-5p, hsa-miR-19a-3p, hsa-miR-19b-3p, hsa-miR-200a-3p, hsa-miR-200b-3p, hsa-miR-200c-3p, hsa-miR-21-5p, hsa-miR-2110, hsa-miR-216b-5p, hsa-miR-218-5p, hsa-miR-219b-3p, hsa-miR-22-3p, hsa-miR-221-3p, hsa-miR-222-3p, hsa-miR-2392, hsa-miR-24-3p, hsa-miR-2467-5p,
hsa-miR-25-3p, hsa-miR-26b-5p, hsa-miR-27a-3p, hsa-miR-296-3p, hsa-miR-301a-3p, hsa-miR-301b-3p, hsa-miR-302f, hsa-miR-30d-5p, hsa-miR-30e-5p, hsa-miR-31-5p, hsa-miR-3124-3p, hsa-miR-3158-5p, hsa-miR-3160-3p, hsa-miR-3162-3p, hsa-miR-3163, hsa-miR-3173-3p, hsa-miR-3178, hsa-miR-3187-5p, hsa-miR-3188, hsa-miR-32-5p, hsa-miR-3200-3p, hsa-miR-3200-5p, hsa-miR-328-3p, hsa-miR-335-5p, hsa-miR-337-3p,
hsa-miR-34a-5p, hsa-miR-3605-5p, hsa-miR-363-3p, hsa-miR-3652, hsa-miR-3664-3p, hsa-miR-3665, hsa-miR-3666, hsa-miR-3667-3p, hsa-miR-367-3p, hsa-miR-3671, hsa-miR-3679-5p, hsa-miR-3686, hsa-miR-3689d, hsa-miR-378a-3p, hsa-miR-378a-5p, hsa-miR-378c, hsa-miR-383-3p, hsa-miR-3909, hsa-miR-3934-5p, hsa-miR-3975, hsa-miR-422a, hsa-miR-423-3p, hsa-miR-423-5p, hsa-miR-4252, hsa-miR-4267,
hsa-miR-4268, hsa-miR-4271, hsa-miR-4284, hsa-miR-4287, hsa-miR-4295, hsa-miR-4318, hsa-miR-4319, hsa-miR-4325, hsa-miR-4430, hsa-miR-4433a-3p, hsa-miR-4469, hsa-miR-4486, hsa-miR-4487, hsa-miR-4505, hsa-miR-4508, hsa-miR-4511, hsa-miR-4537, hsa-miR-454-3p, hsa-miR-455-3p, hsa-miR-4659a-3p, hsa-miR-4659b-3p, hsa-miR-4662a-5p, hsa-miR-4667-3p, hsa-miR-4668-3p, hsa-miR-4685-3p,
hsa-miR-4693-5p, hsa-miR-4695-5p, hsa-miR-4725-3p, hsa-miR-4731-3p, hsa-miR-4742-5p, hsa-miR-4762-5p, hsa-miR-4766-5p, hsa-miR-4768-3p, hsa-miR-4768-5p, hsa-miR-4789-5p, hsa-miR-4793-3p, hsa-miR-4795-3p, hsa-miR-4799-5p, hsa-miR-4801, hsa-miR-484, hsa-miR-485-5p, hsa-miR-489-3p, hsa-miR-5003-3p, hsa-miR-5009-3p, hsa-miR-5011-5p, hsa-miR-503-5p, hsa-miR-504-5p, hsa-miR-505-5p, hsa-miR-508-5p, hsa-miR-5088-3p,
hsa-miR-5186, hsa-miR-5189-5p, hsa-miR-518e-3p, hsa-miR-5193, hsa-miR-545-3p, hsa-miR-548ag, hsa-miR-548ai, hsa-miR-548ba, hsa-miR-548c-3p, hsa-miR-550b-2-5p, hsa-miR-552-3p, hsa-miR-558, hsa-miR-5581-3p, hsa-miR-5690, hsa-miR-5694, hsa-miR-570-5p, hsa-miR-5787, hsa-miR-580-3p, hsa-miR-582-5p, hsa-miR-607, hsa-miR-612, hsa-miR-6134, hsa-miR-615-3p, hsa-miR-625-3p, hsa-miR-640,
hsa-miR-646, hsa-miR-647, hsa-miR-6499-3p, hsa-miR-6504-3p, hsa-miR-6512-3p, hsa-miR-6515-3p, hsa-miR-6516-5p, hsa-miR-652-3p, hsa-miR-657, hsa-miR-661, hsa-miR-665, hsa-miR-6720-5p, hsa-miR-6734-3p, hsa-miR-6736-3p, hsa-miR-6749-3p, hsa-miR-6765-5p, hsa-miR-6770-5p, hsa-miR-6780b-5p, hsa-miR-6790-3p, hsa-miR-6799-5p, hsa-miR-6807-5p, hsa-miR-6808-5p, hsa-miR-6809-3p, hsa-miR-6817-3p, hsa-miR-6821-3p,
hsa-miR-6833-3p, hsa-miR-6842-3p, hsa-miR-6843-3p, hsa-miR-6845-3p, hsa-miR-6848-3p, hsa-miR-6849-3p, hsa-miR-6851-5p, hsa-miR-6852-3p, hsa-miR-6853-3p, hsa-miR-6860, hsa-miR-6866-5p, hsa-miR-6867-3p, hsa-miR-6868-3p, hsa-miR-6872-3p, hsa-miR-6873-3p, hsa-miR-6875-3p, hsa-miR-6878-3p, hsa-miR-6880-5p, hsa-miR-6884-5p, hsa-miR-6888-5p, hsa-miR-6891-5p, hsa-miR-6893-5p, hsa-miR-6895-3p, hsa-miR-7-5p, hsa-miR-7110-3p,
hsa-miR-7113-3p, hsa-miR-7151-3p, hsa-miR-7151-5p, hsa-miR-760, hsa-miR-766-3p, hsa-miR-7703, hsa-miR-7706, hsa-miR-7847-3p, hsa-miR-7977, hsa-miR-877-3p, hsa-miR-892a, hsa-miR-92a-3p, hsa-miR-92b-3p, hsa-miR-93-3p, hsa-miR-934, hsa-miR-939-3p, hsa-miR-940, hsa-miR-941, hsa-miR-95-5p
